# normal RNA level during cellular response to purvalanol A

Organism: Schizosaccharomyces pombe
Source: PomBase single-locus phenotype annotations

A cell phenotype observed in the vegetative growth phase of the life cycle in which the amount of RNA measured in a cell during a cellular response to purvalanol A is normal (i.e. indistinguishable from wild type). Total RNA or a specific RNA may be affected.

Genes whose perturbation gives this phenotype (2):
- prt1 (transcription factor): prt1delta (deletion, transcript expression level) PMID:22840777
- pap1 (DNA-binding transcription factor, oxidative stress-responsive Pap1/Caf3): pap1delta (deletion, transcript expression level) PMID:22840777

Identifier: FYPO:0001794
Synonyms: normal RNA level during cellular response to purvalanol A during vegetative growth; normal transcript level during cellular response to purvalanol A
Parent terms: is a normal RNA level during vegetative growth
